Organism: Canis lupus familiaris
Source: Gene Ontology annotations
Aspect: biological process
Evidence codes: IBA biological aspect of ancestor; IEA electronic annotation

Genes annotated directly (1):
- UBIAD1 (UbiA prenyltransferase domain containing 1): involved in, IBA; IEA

GO term: menaquinone biosynthetic process
The chemical reactions and pathways resulting in the formation of any of the menaquinones. Structurally, menaquinones consist of a methylated naphthoquinone ring structure and side chains composed of a variable number of unsaturated isoprenoid residues. Menaquinones that have vitamin K activity and are known as vitamin K2.
Identifier: GO:0009234
Synonyms: menaquinone anabolism; menaquinone biosynthesis; menaquinone formation; menaquinone synthesis; menatetrenone biosynthesis; menatetrenone biosynthetic process
Parent terms: is a menaquinone metabolic process; is a ketone biosynthetic process
